Structure: hyp4
Species: Brugia malayi
Database: WormBase anatomy annotations
Description: Cylindrical hypodermal syncytium in head
Identifier: WBbt:0004687
Parent terms: is a hypodermal cell; is a syncytium; part of anterior hypodermis

Genes expressed here (1):
- Bma-dpy-18.2 (Uncharacterized protein): WBPaper00005678
